# Peripheral motor neuropathy

Organism: Homo sapiens
Source: DisGeNET, all sources
Class: Disease or Syndrome

Score 0.1 to 0.3 (3):
HSPB8, ATP7A, HSPB1

Score below 0.1, mostly text-mined (61):
HSPB3, BSCL2, MAD2L1BP, KIF1B, HINT1, HSPB2, TTR, MPZ, SIGMAR1, AFP, HMBS, DNAJB2, LY6E, POLG, ATXN1, ATXN2, VRK1, WARS1, MFN2, TRPV4, SYT2, AARS1, ALB, CMTX3, GARS1,
GART, IGFALS, CXCL10, ATXN3, MME, EXOSC9, PTEN, SCP2, SOD1, SPTAN1, VCP, RAB7A, GAN, RNMT, AIFM1, SLC12A6, RBM7, WARS2, TDRKH, DDX20, SETX, AGTPBP1, TARDBP, AMACR, ATL1,
KCNK9, APTX, TWNK, CHMP1B, AARS2, EBF2, REEP1, MYH14, RAB7B, CHCHD10, SPG36

UMLS: C0235025
